# RORB (RAR related orphan receptor B)

Organism: Homo sapiens
Source: DoRothEA, low-confidence levels D and E
Confidence scale: A (highest, curated) to E (lowest, predicted from motifs or co-expression)

Confidence E, positive mode of regulation (523):
A1CF, ABCA5, ABCA8, ACIN1, ACSM6, ACSS3, ACTR3B, ADAMTS19, ADGB, ADGRB3, ADGRV1, ADRA2C, AFF3, AGAP1, AK5, AKAP9, ALPK2, ANGPT1, ANK2, ANKRD28, ANKRD30B, ANKRD36B, ANKRD55, APC, AR,
ARAP3, ARHGAP29, ARHGAP32, ARHGEF1, ARID2, ARIH2, ARL4D, ASAP3, ATP2B2, ATP5F1B, ATP5PD, ATP6V0A1, ATRNL1, ATXN2L, BBIP1, BBS12, BDNF, BEND4, BHLHE22, BLTP1, BMP3, BNIP1, BPTF, BRINP2, BTBD3,
C16orf78, C1QTNF7, C20orf202, C9orf72, CACNA1C, CACNG7, CADM2, CAMK2G, CAPN11, CAPRIN2, CC2D2A, CCDC120, CCDC134, CCDC149, CCDC190, CCDC39, CCDC59, CCNA2, CCNH, CCR6, CCSER1, CCT8L2, CDC16, CDO1, CDRT4,
CDYL, CENPM, CENPS, CENPS-CORT, CEP128, CEP350, CEP76, CHD8, CIAPIN1, CIB4, CLCN4, CLOCK, CMC4, CNNM1, CNRIP1, CNTN4, CNTRL, COL11A1, COL11A2, COL14A1, COL28A1, COLGALT2, COMMD1, COPS7B, CPNE4,
CRTAC1, CRTC2, CTNNA3, CUL1, CYP19A1, CYP4F2, DACT2, DBR1, DCAF15, DDX24, DDX42, DEPDC5, DHX34, DHX35, DLG2, DNAAF5, DNAH9, DNER, DNHD1, DOCK9, DOK4, DXO, DYRK1A, EEA1, EFCAB3,
EFNA5, EGFLAM, EHMT2, EID3, EIF2AK2, EIF3F, ELOVL3, EMB, EME1, ENDOU, ENOX1, ENPP1, EPG5, EPHA3, EPHB1, EPHX2, ERCC4, ETV4, EYA1, FAM171A2, FAM178B, FAP, FBXW12, FCGR3B, FGF12,
FIGN, FIRRM, FKBP1A, FRMD4A, GAPVD1, GBP2, GDPD1, GFM1, GFRA1, GIMAP7, GLIS1, GM2A, GNB5, GNG12, GNG2, GOLGA4, GPC6, GPD2, GPM6A, GPR12, GPR161, GRB10, GREB1L, GRIA1, GRIA4,
GRM4, GTF3A, GXYLT1, HABP4, HADH, HECTD4, HK2, HMGCLL1, HOXD3, HSDL2, HSP90AA1, IAPP, IFNA13, IGDCC4, IKZF1, IL17A, IL18R1, IL33R, IL5RA, INPP5D, INTS13, INTS3, IPO11, IQCF3, IQGAP1,
ITGB8, ITPKB, JMJD1C, KCNH1, KCNMB3, KCTD2, KHDRBS2, KIAA2012, KIF19, KIF1C, KIF2C, KIF5C, KIF7, KRT9, KRTAP2-4, KRTAP4-2, KYAT1, LCN8, LDHB, LDLRAD1, LEO1, LHX9, LIPK, LONRF3, LPAR1,
LPO, LPP, LRBA, LRGUK, LRRC14B, LRRC37A3, LSAMP, LST1, LTB4R, LTF, LYG2, MACROD2, MAD1L1, MAP3K19, MAP7, MAPK4, MARCHF7, METTL13, METTL21C, MFF, MGAT4C, MID1, MIER3, MLANA, MMP12,
MMS22L, MNDA, MPO, MPP2, MSI2, MSMB, MTCP1, MTMR1, MUCL1, MYH15, MYO1H, MYO3B, MYOT, NAALAD2, NALF1, NARS2, NCAM2, NCKAP5, NCOA3, NDUFS2, NDUFS3, NEDD4L, NKD1, NMT1, NR2F1,
NR3C1, NREP, NRL, NRN1, NRXN1, NT5M, NTNG1, NTRK2, NUDT7, OAZ3, ODAD3, OPCML, OR10H1, OR1J1, OR1J4, OR1L3, OR2L3, OR2L5, OR2L8, OR2T1, OR2T2, OR2T27, OR2T35, OR5B3, OR6C1,
OR6T1, OR8K1, ORMDL2, OXCT2, PCDH10, PCDH9, PCDHGA12, PCF11, PCGF2, PDCD1LG2, PDE11A, PDE2A, PDZRN3, PDZRN4, PHACTR2, PHACTR4, PHC2, PHLDB2, PICALM, PID1, PIEZO2, PIK3CB, PIP5K1B, PITPNM3, PKD1,
PKNOX1, PLCXD3, PLEKHA5, PLEKHH1, PLEKHM1, PLPPR1, PLPPR4, PLSCR4, PMS2, PODN, POLB, POMT2, POU5F1B, PPFIA3, PPFIA4, PPM1K, PPP2CA, PRKAR2B, PRKCSH, PRL, PRR5L, PRRX1, PRSS3, PRXL2A, PSMA6,
PSTPIP2, PTK2, PTPN3, R3HDM2, RAB30, RAB40A, RANBP17, RAPGEFL1, RARRES1, RETREG1, RGS22, RGS7BP, RHNO1, RIN3, RNF216, ROR2, RTN1, RUBCNL, RYR1, SAA4, SAMD9L, SARNP, SASS6, SAXO1, SCD,
SCMH1, SEC16B, SEC24D, SEL1L2, SEL1L3, SELE, SEMA3D, SERPINA10, SERTAD2, SGCG, SGPL1, SH3PXD2A, SHOC1, SHOC2, SLA, SLC10A2, SLC10A5, SLC13A4, SLC14A1, SLC17A9, SLC22A14, SLC25A44, SLC25A52, SLC2A6, SLC35G3,
SLC35G4, SLC35G5, SLC36A3, SLC38A1, SLC39A8, SLC41A2, SLC44A5, SLC4A4, SLC4A7, SLC5A12, SLC5A9, SLC8A1, SLITRK5, SMARCAD1, SMC1B, SMIM11, SNAPC4, SNTB1, SOCS2, SORBS2, SOX17, SOX2, SOX5, SOX6, SPART,
SPG7, SPHKAP, SPP2, SSMEM1, SSX2IP, ST3GAL6, STARD3, STK32C, STMND1, STON1-GTF2A1L, SUCLG2, SULT1C4, SUN5, SURF4, SYBU, SYDE1, SYNDIG1, SYNE1, SYNJ2, SYT1, SYTL5, TAFA1, TANC1, TAS2R3, TBC1D8B,
TBCK, TCHP, TET1, THRAP3, THRB, TKTL2, TLR4, TMEM132B, TMEM132C, TMEM185A, TMEM191B, TMEM191C, TMEM196, TMEM219, TMEM229A, TMEM50A, TMEM71, TMEM9B, TMTC1, TNFAIP8, TNFSF15, TOM1, TOMM34, TOX, TPD52,
TRGC1, TRHDE, TRIM36, TSLP, TTC21A, TTC39A, TTLL1, TULP3, TUSC1, TXLNA, UBQLN1, UBR4, UBXN8, UGT2A2, UNC13C, USP16, USP3, USP35, USP38, USP40, USP49, UTY, VEZT, VIM, VPS54,
VSTM4, WDR37, WDR72, WNT16, WWC2, XKR6, XRN2, ZEB2, ZFAND5, ZFP36L1, ZFP92, ZNF280D, ZNF311, ZNF365, ZNF385B, ZNF480, ZNF521, ZNF529, ZNF638, ZNF69, ZNF84, ZNF883, ZZEF1
